# anterior midgut proper primordium

Organism: Drosophila melanogaster
Source: FlyBase phenotype annotations (phenotypic class, or the anatomical structure affected)

Genes whose perturbation gives this phenotype (2):
- Dp (DP transcription factor): Dp<49Fk-1> PMID:9418862
- CycE (Cyclin E): CycE<2> PMID:9418862
